congenital muscular dystrophy
Caenorhabditis elegans, Alliance of Genome Resources disease annotations

A muscular dystrophy that is characterized by diminished muscle tone (hypotonia), progressive muscle weakness and degeneration (atrophy), abnormally fixed joints, spinal rigidity, and delays in reaching motor milestones such as sitting or standing unassisted.

Identifier: DOID:0050557
Synonyms: CMD
Parent terms: is a physical disorder; is a muscular dystrophy
Child terms with annotated genes: Walker-Warburg syndrome (18); congenital muscular dystrophy with rapid progression (1); congenital muscular dystrophy with cataracts and intellectual disability (1); megaconial type congenital muscular dystrophy (6); congenital merosin-deficient muscular dystrophy 1A (1); congenital muscular dystrophy due to integrin alpha-7 deficiency (1); congenital muscular dystrophy due to LMNA mutation (6); congenital myasthenic syndrome 10 (1); muscular dystrophy-dystroglycanopathy (19); Collagen VI-related Myopathy (3)
Evidence codes: IEA electronic annotation; IMP mutant phenotype

Associated genes (4):
- dhc-1 (Dynein heavy chain, cytoplasmic): implicated via orthology, IEA based on DYN1 (Sce)
- lmn-1 (Lamin-1): implicated, IMP PMID:21970988
- memb-1 (Golgi SNAP receptor complex member 2 homolog memb-1): implicated via orthology, IEA based on GOSR2 (Hsa)
- memb-2 (Golgi SNAP receptor complex member 2): implicated via orthology, IEA based on GOSR2 (Hsa)

Further genes annotated to more specific terms (38):
- ifa-3 (Intermediate filament protein ifa-3)
- dpm-3 (putative dolichol-phosphate mannosyltransferase subunit 3)
- nbet-1 (BET1 homolog)
- bgnt-1.7 (B3GNT1, Beta-1,3-N-acetylGucosamiNylTransferase 1, homolog)
- bgnt-1.4 (B3GNT1, Beta-1,3-N-acetylGucosamiNylTransferase 1, homolog;Glyco_trans_2-like domain-containing protein)
- mec-5 (uncharacterized protein)
- bgnt-1.6 (B3GNT1, Beta-1,3-N-acetylGucosamiNylTransferase 1, homolog)
- ina-1 (Integrin alpha ina-1)
- ckb-2 (Choline kinase B2)
- mua-6 (Intermediate filament protein ifa-2)
- bgnt-1.2 (B3GNT1, Beta-1,3-N-acetylGucosamiNylTransferase 1, homolog)
- C29A12.6 (VWFA domain-containing protein)
- bgnt-1.1 (I-beta-1,3-N-acetylglucosaminyltransferase)
- W02B3.7 (uncharacterized protein)
- Y22D7AL.11 (W02B3.4-like N-terminal domain-containing protein)
- cka-1 (Choline/ethanolamine kinase)
- soc-3 (PH domain-containing protein)
- cka-2 (Choline kinase A2)
- tag-335 (Mannose-1-phosphate guanylyltransferase catalytic subunit beta)
- ifc-1 (Intermediate filament protein ifc-1)
- T07A5.1 (uncharacterized protein)
- emb-9 (Collagen alpha-1(IV) chain)
- lge-1 (Glycosyltransferase-like protein LARGE)
- ckb-1 (Choline kinase B1)
- dgn-1 (Dystroglycan 1)
- ckb-4 (Choline/ethanolamine kinase)
- inpp-5K (Inositol polyphosphate 5-phosphatase)
- ifb-2 (Intermediate filament protein ifb-2)
- T19D12.4 (VWFA domain-containing protein)
- T07D3.4 (Nucleotidyltransferase family protein;W02B3.4-like N-terminal domain-containing protein)
- dgn-2 (Peptidase S72 domain-containing protein)
- ckb-3 (Putative choline kinase B3)
- W02B3.4 (uncharacterized protein)
- bgnt-1.3 (B3GNT1, Beta-1,3-N-acetylGucosamiNylTransferase 1, homolog)
- ifa-1 (Intermediate filament protein A;Intermediate filament protein ifa-1)
- bgnt-1.5 (B3GNT1, Beta-1,3-N-acetylGucosamiNylTransferase 1, homolog)
- lam-3 (Laminin subunit alpha lam-3)
- bgnt-1.8 (B3GNT1, Beta-1,3-N-acetylGucosamiNylTransferase 1, homolog)
